rno00562 Inositol phosphate metabolism
Rattus norvegicus, miEAA, miRWalk Pathways mature

microRNAs (4):
- rno-miR-132-3p
- rno-miR-21-5p
- rno-miR-384-5p
- rno-miR-494-3p
